Organism: Homo sapiens
Source: Enrichr library Rummagene signatures
Set type: gene sets mined from supplementary tables of open-access papers
Resource: https://rummagene.com/

Labelled up (65):
RIGI, LARP4, ISG15, NCF1C, USP18, APOBEC3F, CXCL10, GABARAPL1, GBP1, HSPA1L, GPC4, CD274, SERPINB2, GABARAPL3, TAP1, MT2A, APOBEC3G, SLC29A3, ITGAM, IFIT1B, HLA-DRB3, ACOD1, NVL, TNFAIP2, ISG20,
GBP2, OASL, SCAMP1, NCF1B, IGFBP3, NCF1, CD40, HLA-DRB5, LPL, GDF15, TIMP3, DBN1, ABL2, IDO1, TNFRSF1B, HABP2, CCL20, APOBEC3D, SOD2, APOBEC3B, USP41P, IFI44L, RSAD2, ARHGAP35, CD38,
NFKBIB, GBP3, IFIT2, TGM2, SLC30A3, SLC4A7, IFIT3, HLA-DRB1, IFIT1, B2M, APOBEC3H, HLA-DRB4, AIM2, CD14, MT1X

Gene list: PMC8276023-DataSheet 2.xlsx-Table S8-Table S8 Up-regulated Proteins Under Polarization Conditions For The Human THP-1 Macrophages
Study: PMC8276023
